# 15501956-Table4

Organism: Homo sapiens
Source: Harmonizome dataset GeneSigDB Published Gene Signatures
Set type: PubMedID
Association: gene-PubMedID associations by PubMedID of publication reporting gene signature
Measurement: association by data aggregation

Genes (7):
BTK, CCR7, GAB1, LYN, TLE1, IL1A, BCL2

Study: PMID:15501956
Link: http://genesigdb.org/genesigdb/signaturedetail.jsp?signatureId=15501956-Table4
